CA4
Homo sapiens, Harmonizome dataset Pathway Commons Protein-Protein Interactions

carbonic anhydrase IV. Carbonic anhydrases (CAs) are a large family of zinc metalloenzymes that catalyze the reversible hydration of carbon dioxide. They participate in a variety of biological processes, including respiration, calcification, acid-base balance, bone resorption, and the formation of aqueous humor, cerebrospinal fluid, saliva, and gastric acid. They show extensive diversity in tissue distribution and in their subcellular localization. This gene encodes a glycosylphosphatidyl-inositol-anchored membrane isozyme expressed on the luminal surfaces of pulmonary (and certain other) capillaries and proximal renal tubules. Its exact function is not known; however, it may have a role in inherited renal abnormalities of bicarbonate transport. [provided by RefSeq, Jul 2008] (NCBI Entrez Gene Database, 762)

Link: http://www.ncbi.nlm.nih.gov/gene/762
Set type: interacting protein
Association: protein-protein associations from low-throughput or high-throughput protein-protein interaction data
Measurement: association by data aggregation

Genes (63):
- ALDOC (aldolase, fructose-bisphosphate C)
- BASP1 (brain abundant membrane attached signal protein 1)
- CD59 (CD59 molecule (CD59 blood group))
- CLTC (clathrin heavy chain)
- CNP (2',3'-cyclic nucleotide 3' phosphodiesterase)
- CNTN1 (contactin 1)
- COX5A (cytochrome c oxidase subunit 5A)
- COX5B (cytochrome c oxidase subunit 5B)
- COX6A1 (cytochrome c oxidase subunit 6A1)
- COX6B1 (cytochrome c oxidase subunit 6B1)
- COX6C (cytochrome c oxidase subunit 6C)
- CYC1 (cytochrome c1)
- DIRAS2 (DIRAS family GTPase 2)
- DPYSL2 (dihydropyrimidinase like 2)
- EPB41L3 (erythrocyte membrane protein band 4.1 like 3)
- FBN2 (fibrillin 2)
- GFAP (glial fibrillary acidic protein)
- GNAO1 (G protein subunit alpha o1)
- GNAZ (G protein subunit alpha z)
- GNB1 (G protein subunit beta 1)
- GNB2 (G protein subunit beta 2)
- GPM6A (glycoprotein M6A)
- HTT (huntingtin)
- LANCL1 (LanC like glutathione S-transferase 1)
- NDUFA13 (NADH:ubiquinone oxidoreductase subunit A13)
- NDUFA9 (NADH:ubiquinone oxidoreductase subunit A9)
- NDUFB10 (NADH:ubiquinone oxidoreductase subunit B10)
- NDUFB9 (NADH:ubiquinone oxidoreductase subunit B9)
- NDUFS1 (NADH:ubiquinone oxidoreductase core subunit S1)
- NDUFS3 (NADH:ubiquinone oxidoreductase core subunit S3)
- NDUFS5 (NADH:ubiquinone oxidoreductase subunit S5)
- NDUFV1 (NADH:ubiquinone oxidoreductase core subunit V1)
- NEGR1 (neuronal growth regulator 1)
- NPTN (neuroplastin)
- NTM (neurotrimin)
- OPCML (opioid binding protein/cell adhesion molecule like)
- PIH1D1 (PIH1 domain containing 1)
- PLP1 (proteolipid protein 1)
- PRDX2 (peroxiredoxin 2)
- PRNP (prion protein (Kanno blood group))
- RAC1 (Rac family small GTPase 1)
- SEPTIN7 (septin 7)
- SIRPA (signal regulatory protein alpha)
- SLC25A12 (solute carrier family 25 member 12)
- SLC4A1 (solute carrier family 4 member 1 (Diego blood group))
- SLC4A3 (solute carrier family 4 member 3)
- SLC4A4 (solute carrier family 4 member 4)
- SLC6A1 (solute carrier family 6 member 1)
- SNAP25 (synaptosome associated protein 25)
- STX1A (syntaxin 1A)
- STX1B (syntaxin 1B)
- STXBP1 (syntaxin binding protein 1)
- SYP (synaptophysin)
- SYT2 (synaptotagmin 2)
- THY1 (Thy-1 cell surface antigen)
- TPP1 (tripeptidyl peptidase 1)
- UQCRC1 (ubiquinol-cytochrome c reductase core protein 1)
- UQCRC2 (ubiquinol-cytochrome c reductase core protein 2)
- UQCRH (ubiquinol-cytochrome c reductase hinge protein)
- VDAC1 (voltage dependent anion channel 1)
- VDAC2 (voltage dependent anion channel 2)
- VDAC3 (voltage dependent anion channel 3)
- YWHAG (tyrosine 3-monooxygenase/tryptophan 5-monooxygenase activation protein gamma)
